ZNF549 (zinc finger protein 549)
Homo sapiens, ChEA3 tissue library, breast

Content: genes co-expressed with the factor in samples of this tissue

Co-expressed genes (300):
GTF2IP7, KIR3DX1, RPS6KA5, SLC7A14, TCF23, CYB5R5, PATE4, CCDC125, UNC80, CA5A, RP11-111M22.2, ZNF665, KLRD1, OLA1P3, AL023806.1, ZNF445, ZNF506, ALG11, ZNF383, FGF13, SFTPB, NANOG, EYS, MTO1, ASPA,
RP11-308D16.2, ZKSCAN3, C4orf36, GSG1, GALR1, CCDC38, ZNF850, MCF2L2, RP11-169L17.3, ASB3, HINFP, STK33, CYB5R4, RAD51D, ZNF670-ZNF695, KIF6, ZNF519, GADL1, C4BPB, RP11-74M13.4, PCDHA4, MORN3, SLC4A5, TMEM212, TMEM192,
TOGARAM2, ZNF554, RP11-153M7.3, ZNF154, ACBD7, CTD-2311M21.2, WDPCP, IDO2, ZNF674, RP11-307A17.2, SLFN12L, DNAL1, C2orf81, SIGLEC8, ZNF891, GOLGA8R, ACOT11, TMEM116, TVP23C, RP11-455G16.1, CDKL5, PSPN, ZNF713, CSPG4P12, CRYBB2P1,
TPM3P9, PARP15, WTIP, SAG, ATXN3, AC008072.1, ZNF329, RP5-1000K24.2, SCN3B, SLC26A8, CACNB4, KCNV1, NPAP1, MLIP, FOXL2NB, LRRTM4, ZNF396, RASEF, C8orf34, ZNF283, SLC35E3, SPEF2, TTC34, AGBL4, TRMT9B,
ZNF562, SV2B, C2orf92, ZNF677, IZUMO1, INO80C, CNR2, PRKN, ORC4, WDR31, CAPS2, DRAXIN, CCDC122, CLN5, TMEM236, ZNF493, TCEANC2, ANXA13, SMAD2, DPY19L2P2, LYRM7, MEIOC, IGFL4, TCTN1, CFAP69,
SULT1B1, OR7D2, PCDHB1, CCDC30, ATP10B, AP4S1, AC073333.1, FBXL2, KCTD19, RNF125, ZNF793, ZNF225, ZNF483, ABHD12B, ODF2L, MMS22L, KLHL33, CFAP92, LRRC57, AC109486.1, NMNAT1, ZNF765, ARL10, KCNA7, NLRP12,
ABRAXAS1, PPP5D1P, NPFFR1, RP11-10O17.1, ATP9B, CECR7, ZNF568, BCO2, GNRHR2, AIRE, SMIM31, AC156455.2, HTN1, CYP3A5, RP11-226E21.4, GYG2P1, XKR9, CA5B, ANKRD36BP2, ZNF471, AL136097.1, HSD17B2, PLCXD1, CDH8, SLC27A5,
LINC02210, EPPIN, L2HGDH, ZBTB8B, HAP1, DDX25, ZNF440, ATP6V0A2, HYKK, FAM241A, AGBL1, C2CD3, SLC6A20, ZNF773, ERVW-1, HERC2P8, TMEM67, KPNA5, MTRFR, PRDM7, EPB41L4A, HERC2P5, TMEM182, OTOA, AKR1B15,
RDH16, MYLK3, TMC2, PIGP, CATSPER2, ZNF556, ALG9, ROCK1P1, POLR1HASP, CHRNA7, RP11-484L7.2, AF111168.1, RP11-15J10.8, SLC24A4, GLIPR1L2, TPH2, MED9, ERVFRD-1, MORC4, PPIP5K2, ACTL11P, DNAH9, ZNF829, ZNF8, MIR9-1HG,
ZNF566, TCAF2, CCDC144A, COL28A1, ADGRE2, ZNF345, ADCY2, PNLIPRP1, CYSLTR1, FSIP2, SCAI, AP005901.1, CHST12, FBXO48, TYW5, METTL2B, MAPKAPK5, LCLAT1, SLC14A2, LDHAL6CP, SHISA9, CNKSR3, RP1-296G17.3, ZNF264, UQCRHL,
ZNF430, ZNF774, ZNF611, ZNF70, RP11-44F14.1, DELEC1, ASTN2, LRIG2, ZNF766, SCRN3, ZNF19, AC017081.1, AC017081.3, FAM9B, ZNF605, FBXW10, RP11-286N22.8, ZNF844, NEDD4, FAM153B, OPA3, HELB, RP11-58E21.1, OR7E94P, RP11-1016B18.1,
CCR4, EPS15P1, C13orf42, GRAMD4P3, BLOC1S6, LINC00680, ALG14, REDIC1, TPRXL, THAP6, ZNF716, MS4A10, FRK, SPN, AGO3, WHAMM, GEMIN6, CHST6, DAPK2, LASP1NB, ZNF470, SPP2, TMEM231, TPTE2P2, CHP2
